Organism: Homo sapiens
Source: Human Protein Atlas (part 4 of 4)

Genes, continued:
- SIAH1: (potential, p 1.30e-4)
- SIN3A: (potential, p 4.33e-4)
- SIRAL1: (potential, p 1.58e-7)
- SIRPA: (potential, p 9.92e-5)
- SIRT6: (potential, p 1.22e-4)
- SIRT7: (potential, p 1.81e-6)
- SIX5: (potential, p 7.22e-4)
- SKA1: (validated, p 1.68e-6)
- SKA2: (potential, p 5.15e-5)
- SKA3: (validated, p 2.72e-6)
- SKAP2 (src kinase associated phosphoprotein 2): (potential, p 7.01e-4)
- SKP2: (potential, p 3.04e-4)
- SLBP: (validated, p 8.19e-5)
- SLC12A2: (potential, p 8.52e-4)
- SLC12A5: (potential, p 9.67e-4)
- SLC12A7: (potential, p 8.96e-6)
- SLC16A3: (potential, p 1.05e-7)
- SLC1A4: (validated, p 8.59e-5)
- SLC1A5: (potential, p 2.14e-10)
- SLC20A1: (potential, p 7.36e-4)
- SLC22A15: (potential, p 2.43e-5)
- SLC25A17: (potential, p 3.02e-4)
- SLC25A19: (validated, p 1.53e-6)
- SLC25A22: (potential, p 8.36e-4)
- SLC25A35: (validated, p 8.76e-4)
- SLC25A39: (validated, p 9.50e-6)
- SLC25A40: (potential, p 9.65e-4)
- SLC25A45: (potential, p 6.10e-4)
- SLC25A51: (potential, p 8.20e-6)
- SLC26A11: (potential, p 1.87e-5)
- SLC26A6: (potential, p 4.27e-4)
- SLC29A3: (validated, p 2.33e-5)
- SLC2A1: (validated, p 2.32e-6)
- SLC30A5: (potential, p 6.62e-6)
- SLC30A6: (validated, p 5.98e-5)
- SLC35A2: (validated, p 5.22e-4)
- SLC35A4: (potential, p 9.26e-4)
- SLC35B2: (validated, p 2.61e-5)
- SLC35D2: (validated, p 6.16e-4)
- SLC35D4: (potential, p 3.87e-4)
- SLC35F6: (potential, p 1.18e-4)
- SLC35G2: (potential, p 3.17e-5)
- SLC35H1: (validated, p 3.75e-5)
- SLC36A1: (potential, p 4.06e-6)
- SLC37A3: (potential, p 1.03e-5)
- SLC38A1: (potential, p 2.07e-7)
- SLC38A12: (validated, p 4.89e-5)
- SLC38A6 (solute carrier family 38 member 6): (potential, p 1.00e-7)
- SLC39A1 (solute carrier family 39 member 1): (potential, p 7.26e-9)
- SLC39A10: (potential, p 3.20e-4)
- SLC39A13: (potential, p 6.61e-4)
- SLC41A3: (potential, p 9.97e-8)
- SLC48A1: (potential, p 2.58e-6)
- SLC4A1AP: (potential, p 4.53e-9)
- SLC4A2: (validated, p 4.42e-5)
- SLC4A7: (potential, p 8.41e-4)
- SLC52A2: (potential, p 3.01e-7)
- SLC61A1: (validated, p 6.56e-5)
- SLC66A1: (potential, p 2.43e-8)
- SLC66A3: (potential, p 4.72e-4)
- SLC6A6: (potential, p 4.31e-5)
- SLC75A1: (potential, p 9.77e-6)
- SLC7A11: (validated, p 1.97e-8)
- SLC7A6: (potential, p 5.33e-4)
- SLC7A6OS: (potential, p 5.18e-4)
- SLC9D1: (validated, p 1.70e-4)
- SLU7: (potential, p 2.78e-4)
- SLX4: (potential, p 6.21e-6)
- SLX4IP: (potential, p 1.04e-4)
- SLX9: (potential, p 1.46e-4)
- SMAD2: (validated, p 1.28e-4)
- SMAP1: (validated, p 9.45e-6)
- SMAP2 (small ArfGAP2): (potential, p 4.30e-4)
- SMARCA4: (validated, p 1.42e-4)
- SMARCA5: (potential, p 1.68e-4)
- SMARCAD1: (potential, p 2.91e-5)
- SMARCAL1: (potential, p 1.03e-4)
- SMARCC1 (SWI/SNF related BAF chromatin remodeling complex subunit C1): (validated, p 3.97e-4)
- SMARCD1: (potential, p 6.37e-7)
- SMG5: (potential, p 9.06e-9)
- SMG8: (potential, p 5.49e-4)
- SMG9: (potential, p 1.65e-5)
- SMIM12: (potential, p 3.16e-5)
- SMIM20: (potential, p 3.12e-4)
- SMIM29: (potential, p 1.30e-4)
- SMIM30: (potential, p 1.56e-4)
- SMNDC1: (potential, p 4.28e-4)
- SMOX: (validated, p 1.69e-7)
- SMPD2: (validated, p 2.67e-6)
- SMPD4: (validated, p 2.37e-4)
- SMS (spermine synthase): (potential, p 5.06e-9)
- SMTN: (potential, p 6.96e-4)
- SMU1: (potential, p 3.50e-4)
- SMUG1: (validated, p 7.69e-4)
- SMYD5: (validated, p 8.35e-9)
- SNAPC2: (potential, p 1.97e-5)
- SNF8: (validated, p 1.82e-4)
- SNN: (potential, p 1.77e-6)
- SNRNP40: (potential, p 1.13e-6)
- SNRNP70: (potential, p 9.91e-4)
- SNRPA: (potential, p 2.08e-6)
- SNRPA1: (validated, p 8.19e-6)
- SNRPB: (validated, p 5.49e-7)
- SNRPB2: (validated, p 3.65e-6)
- SNRPC: (validated, p 3.08e-5)
- SNRPD1: (validated, p 6.29e-6)
- SNRPD2: (validated, p 2.83e-5)
- SNRPE: (potential, p 3.15e-4)
- SNRPG: (validated, p 6.06e-5)
- SNU13: (potential, p 2.35e-5)
- SNW1: (potential, p 6.03e-5)
- SNX11: (potential, p 1.53e-4)
- SNX15 (sorting nexin 15): (potential, p 7.07e-7)
- SNX29: (potential, p 3.12e-4)
- SNX3: (potential, p 3.20e-4)
- SNX5: (potential, p 6.33e-5)
- SNX6 (sorting nexin 6): (potential, p 1.43e-4)
- SNX7: (validated, p 2.81e-6)
- SNX8: (validated, p 1.80e-5)
- SOCS5 (suppressor of cytokine signaling 5): (potential, p 7.78e-4)
- SOX12: (validated, p 2.02e-5)
- SOX4 (SRY-box transcription factor 4): (potential, p 9.41e-6)
- SOX9: (potential, p 6.57e-4)
- SP140L: (potential, p 4.08e-4)
- SPAG5 (sperm associated antigen 5): (validated, p 2.12e-5)
- SPAST: (validated, p 3.71e-4)
- SPATA2: (potential, p 8.78e-4)
- SPATA24: (potential, p 2.59e-6)
- SPATA33: (potential, p 7.18e-4)
- SPATC1L: (potential, p 6.86e-4)
- SPATS2: (potential, p 2.17e-7)
- SPC24: (validated, p 6.53e-4)
- SPC25: (validated, p 2.24e-4)
- SPDL1: (potential, p 8.10e-6)
- SPEF2 (sperm flagellar and cilia associated 2): (potential, p 2.97e-4)
- SPINDOC: (potential, p 2.26e-6)
- SPIRE2 (spire type actin nucleation factor 2): (potential, p 6.92e-4)
- SPNS1: (potential, p 1.92e-4)
- SPOP (speckle type BTB/POZ protein): (potential, p 8.23e-4)
- SPP1: (potential, p 2.20e-6)
- SPPL3: (validated, p 4.69e-5)
- SPRED1: (potential, p 3.78e-4)
- SPRING1: (potential, p 1.39e-4)
- SPRYD3: (potential, p 2.45e-4)
- SPSB2 (splA/ryanodine receptor domain and SOCS box containing 2): (potential, p 1.44e-5)
- SQLE (squalene epoxidase): (potential, p 8.02e-4)
- SQSTM1 (sequestosome 1): (potential, p 5.76e-6)
- SRC: (validated, p 2.14e-4)
- SRD5A3: (potential, p 7.94e-6)
- SREK1IP1: (potential, p 2.42e-4)
- SRGAP2: (potential, p 2.21e-4)
- SRGAP2C: (potential, p 4.81e-4)
- SRI: (validated, p 2.63e-4)
- SRM: (validated, p 1.36e-5)
- SRP19: (potential, p 4.77e-6)
- SRP54: (potential, p 5.50e-4)
- SRP72: (potential, p 5.45e-4)
- SRPK1 (SRSF protein kinase 1): (validated, p 1.39e-4)
- SRPRB: (validated, p 4.38e-6)
- SRRD: (potential, p 1.07e-6)
- SRRM1: (potential, p 1.07e-4)
- SRRT: (potential, p 7.64e-7)
- SRSF1: (validated, p 2.10e-4)
- SRSF10: (potential, p 5.37e-5)
- SRSF11: (potential, p 3.98e-5)
- SRSF2: (validated, p 1.96e-4)
- SRSF3: (potential, p 1.35e-6)
- SRSF4: (potential, p 1.76e-4)
- SRSF7 (serine and arginine rich splicing factor 7): (validated, p 3.56e-5)
- SRSF9 (serine and arginine rich splicing factor 9): (validated, p 4.00e-7)
- SRXN1: (potential, p 6.06e-5)
- SS18L2: (validated, p 4.76e-4)
- SSB: (validated, p 2.13e-7)
- SSBP1: (validated, p 3.70e-6)
- SSH1 (slingshot protein phosphatase 1): (potential, p 2.34e-5)
- SSNA1: (potential, p 8.51e-4)
- SSR1: (potential, p 3.74e-4)
- SSR2: (potential, p 1.01e-4)
- SSR3: (validated, p 5.84e-5)
- SSRP1: (validated, p 5.04e-7)
- SSU72: (potential, p 1.11e-5)
- SSX2B: (potential, p 4.40e-4)
- SSX3: (potential, p 3.65e-4)
- SSX4: (potential, p 6.84e-6)
- ST3GAL2: (potential, p 4.10e-5)
- ST6GALNAC4: (potential, p 7.79e-8)
- STAB1 (stabilin 1): (potential, p 7.13e-4)
- STAM (signal transducing adaptor molecule): (potential, p 2.86e-6)
- STARD3NL: (potential, p 7.29e-5)
- STARD4: (potential, p 1.04e-4)
- STAU1: (potential, p 9.36e-4)
- STC2 (stanniocalcin 2): (potential, p 1.26e-5)
- STIL: (potential, p 1.04e-5)
- STIM2: (potential, p 5.93e-7)
- STIP1: (validated, p 6.89e-11)
- STK11IP: (potential, p 1.85e-4)
- STK25: (validated, p 1.32e-9)
- STK32C (serine/threonine kinase 32C): (potential, p 2.66e-5)
- STK35: (potential, p 4.97e-5)
- STK39: (potential, p 4.21e-4)
- STK4: (potential, p 1.51e-5)
- STK40: (potential, p 2.19e-4)
- STMN1: (validated, p 7.94e-7)
- STMP1 (short transmembrane mitochondrial protein 1): (potential, p 1.18e-4)
- STOML2: (validated, p 2.78e-4)
- STRADA: (potential, p 4.26e-4)
- STRAP: (validated, p 3.55e-5)
- STRIP1: (potential, p 6.95e-4)
- STRN4: (potential, p 8.30e-5)
- STX10: (potential, p 2.89e-5)
- STX18: (potential, p 1.48e-6)
- STX1A: (validated, p 5.93e-9)
- STX3: (potential, p 2.14e-6)
- STX6: (potential, p 2.21e-5)
- STX7: (potential, p 6.53e-5)
- STXBP1: (potential, p 3.49e-4)
- STXBP3: (potential, p 8.74e-4)
- STYXL1: (potential, p 6.81e-6)
- SUB1: (potential, p 4.85e-5)
- SULT1C2: (potential, p 2.23e-4)
- SUPT3H: (validated, p 4.01e-4)
- SUPT5H: (potential, p 5.28e-4)
- SUPT6H: (potential, p 5.16e-4)
- SUPT7L: (potential, p 1.65e-8)
- SURF4 (surfeit 4): (potential, p 3.36e-4)
- SURF6: (potential, p 1.89e-4)
- SUV39H2: (validated, p 1.03e-4)
- SVBP: (potential, p 8.45e-7)
- SWI5: (potential, p 2.43e-4)
- SYF2 (SYF2 pre-mRNA splicing factor): (potential, p 4.95e-4)
- SYMPK: (potential, p 8.09e-4)
- SYNC (syncoilin, intermediate filament protein): (potential, p 3.77e-5)
- SYNCRIP: (potential, p 3.53e-5)
- SYS1: (potential, p 3.70e-5)
- SZRD1: (potential, p 1.86e-8)
- TACC3: (validated, p 1.35e-5)
- TADA3 (transcriptional adaptor 3): (validated, p 1.39e-4)
- TAF10: (potential, p 4.89e-4)
- TAF12: (validated, p 1.14e-4)
- TAF1B: (potential, p 2.23e-7)
- TAF3: (potential, p 5.93e-6)
- TAF6: (potential, p 1.22e-4)
- TAF9 (TATA-box binding protein associated factor 9): (potential, p 4.01e-4)
- TAGLN2: (potential, p 2.22e-5)
- TALDO1: (potential, p 3.16e-5)
- TAMM41: (potential, p 4.99e-4)
- TARBP2: (validated, p 9.33e-5)
- TARDBP: (potential, p 2.68e-8)
- TASP1: (potential, p 8.16e-4)
- TATDN1: (potential, p 4.35e-4)
- TBC1D13: (validated, p 2.52e-4)
- TBC1D7: (validated, p 3.76e-4)
- TBCB: (potential, p 1.27e-4)
- TBCD: (potential, p 9.24e-4)
- TBP: (potential, p 5.61e-9)
- TBPL1: (potential, p 9.85e-5)
- TCAF1 (TRPM8 channel associated factor 1): (potential, p 9.01e-5)
- TCEAL9 (transcription elongation factor A like 9): (potential, p 2.57e-4)
- TCEANC2: (potential, p 7.78e-5)
- TCERG1: (potential, p 1.62e-4)
- TCF3: (potential, p 1.01e-4)
- TCF7L1: (potential, p 7.79e-5)
- TCN2: (potential, p 2.54e-5)
- TCOF1: (validated, p 6.41e-13)
- TCP1: (validated, p 7.13e-5)
- TDG: (potential, p 1.60e-4)
- TDP1: (potential, p 2.45e-5)
- TEAD2: (potential, p 2.41e-4)
- TECPR2: (potential, p 3.00e-4)
- TEDC1: (potential, p 5.23e-4)
- TEDC2 (tubulin epsilon and delta complex 2): (potential, p 1.06e-5)
- TEFM: (potential, p 9.74e-5)
- TEPSIN: (potential, p 1.17e-5)
- TES: (potential, p 7.61e-4)
- TET3: (potential, p 1.48e-4)
- TEX10: (validated, p 3.38e-6)
- TEX261: (potential, p 5.13e-6)
- TFAP2A: (potential, p 9.37e-7)
- TFAP4: (validated, p 1.10e-4)
- TFCP2: (potential, p 4.83e-4)
- TFDP1: (validated, p 3.42e-4)
- TFDP2: (validated, p 8.44e-6)
- TFE3: (potential, p 1.79e-5)
- TFF2: (validated, p 1.75e-4)
- TFG: (potential, p 2.60e-6)
- TFRC: (validated, p 9.59e-6)
- THADA: (potential, p 5.11e-5)
- THAP11: (potential, p 7.60e-4)
- THAP2: (potential, p 1.34e-5)
- THAP3: (potential, p 7.90e-5)
- THAP8: (potential, p 4.27e-7)
- THEM4: (potential, p 9.01e-4)
- THOC1: (potential, p 3.81e-7)
- THOC2: (potential, p 3.67e-6)
- THOC5: (validated, p 1.37e-6)
- THOC7: (validated, p 7.36e-6)
- THRAP3: (potential, p 5.06e-4)
- THUMPD3: (potential, p 6.08e-6)
- TIGD1: (potential, p 8.83e-4)
- TIMCC: (validated, p 9.76e-7)
- TIMELESS: (validated, p 7.00e-4)
- TIMM10B: (potential, p 6.46e-4)
- TIMM13: (validated, p 4.63e-4)
- TIMM21: (potential, p 1.32e-5)
- TIMM23 (translocase of inner mitochondrial membrane 23): (potential, p 2.17e-7)
- TIMM44: (validated, p 3.01e-4)
- TIMM9: (potential, p 8.35e-6)
- TIMMDC1: (potential, p 2.96e-6)
- TINAG: (potential, p 1.88e-5)
- TIPIN: (validated, p 3.76e-4)
- TIPRL: (potential, p 7.60e-4)
- TJAP1: (potential, p 6.45e-7)
- TK1: (validated, p 4.44e-4)
- TKT: (validated, p 8.71e-6)
- TLCD1: (validated, p 4.19e-4)
- TLCD3A (TLC domain containing 3A): (potential, p 3.51e-4)
- TLDC2 (TBC/LysM-associated domain containing 2): (potential, p 5.88e-4)
- TM2D1: (potential, p 8.23e-9)
- TM4SF19: (potential, p 3.64e-5)
- TM9SF4: (potential, p 6.82e-4)
- TMA16: (potential, p 8.46e-4)
- TMC5: (potential, p 3.21e-4)
- TMCC1: (potential, p 4.08e-4)
- TMED7-TICAM2 (TMED7-TICAM2 readthrough): (potential, p 2.06e-4)
- TMEM101: (validated, p 3.40e-4)
- TMEM106C: (validated, p 2.86e-7)
- TMEM115: (validated, p 1.63e-8)
- TMEM120B: (potential, p 9.01e-6)
- TMEM126A: (potential, p 1.84e-5)
- TMEM147: (potential, p 3.67e-6)
- TMEM14B (transmembrane protein 14B): (potential, p 3.91e-4)
- TMEM14C: (validated, p 7.54e-4)
- TMEM164 (transmembrane protein 164): (validated, p 9.08e-5)
- TMEM165: (potential, p 1.25e-5)
- TMEM167B: (potential, p 9.94e-5)
- TMEM17: (potential, p 2.94e-5)
- TMEM184B (transmembrane protein 184B): (potential, p 3.48e-7)
- TMEM185B: (potential, p 1.50e-5)
- TMEM201: (validated, p 2.48e-7)
- TMEM218: (potential, p 7.90e-5)
- TMEM230: (potential, p 7.31e-5)
- TMEM234: (potential, p 1.30e-7)
- TMEM237: (validated, p 3.18e-5)
- TMEM258: (potential, p 7.31e-4)
- TMEM267: (potential, p 9.95e-4)
- TMEM41A: (validated, p 6.44e-4)
- TMEM41B: (potential, p 3.18e-5)
- TMEM43: (potential, p 8.44e-4)
- TMEM50A: (validated, p 1.64e-6)
- TMEM54: (potential, p 8.28e-5)
- TMEM65: (potential, p 8.33e-5)
- TMEM69: (validated, p 8.10e-10)
- TMEM79: (potential, p 3.63e-6)
- TMEM81: (potential, p 4.24e-7)
- TMPRSS15: (potential, p 1.49e-4)
- TMSB10: (potential, p 5.36e-4)
- TMUB2: (potential, p 2.45e-4)
- TMX1: (potential, p 3.85e-5)
- TMX2: (potential, p 2.79e-4)
- TNFRSF4: (potential, p 3.99e-4)
- TNFSF4: (potential, p 9.31e-4)
- TNIP1: (potential, p 6.19e-4)
- TNNT1: (potential, p 3.68e-5)
- TNPO3: (potential, p 2.05e-4)
- TOE1: (potential, p 4.35e-9)
- TOMM22: (validated, p 3.97e-5)
- TOMM34: (validated, p 1.68e-6)
- TOMM40: (validated, p 1.58e-4)
- TOMM5: (validated, p 2.39e-5)
- TOMM6: (validated, p 8.85e-4)
- TONSL: (validated, p 2.52e-6)
- TOP1: (potential, p 2.55e-4)
- TOP1MT: (potential, p 2.64e-4)
- TOP2A: (validated, p 5.06e-5)
- TOP3A: (potential, p 1.10e-4)
- TOP3B: (potential, p 1.66e-4)
- TOPBP1 (DNA topoisomerase II binding protein 1): (potential, p 1.05e-4)
- TOR2A: (potential, p 9.57e-4)
- TOX4: (potential, p 4.10e-4)
- TP53RK: (potential, p 1.66e-5)
- TPCN1: (potential, p 3.49e-4)
- TPD52L2 (TPD52 like 2): (validated, p 4.53e-8)
- TPGS2: (potential, p 1.42e-5)
- TPI1: (validated, p 3.11e-5)
- TPM3: (potential, p 9.87e-6)
- TPRA1: (potential, p 5.11e-4)
- TPRKB: (validated, p 3.38e-5)
- TPRN: (potential, p 7.49e-4)
- TPX2: (validated, p 4.31e-7)
- TRA2A: (potential, p 1.69e-4)
- TRA2B: (potential, p 7.74e-5)
- TRAF2: (potential, p 1.28e-4)
- TRAF3: (potential, p 6.40e-5)
- TRAF7: (potential, p 1.77e-4)
- TRAIP (TRAF interacting protein): (validated, p 6.33e-8)
- TRAPPC3: (validated, p 6.88e-10)
- TRAPPC4: (potential, p 2.70e-6)
- TREM1: (potential, p 2.51e-4)
- TREM2: (potential, p 7.39e-4)
- TRIAP1: (potential, p 7.08e-4)
- TRIB3 (tribbles pseudokinase 3): (potential, p 2.56e-5)
- TRIM16: (potential, p 4.12e-4)
- TRIM21: (potential, p 1.19e-6)
- TRIM24: (potential, p 5.59e-4)
- TRIM28: (validated, p 1.56e-9)
- TRIM37 (tripartite motif containing 37): (validated, p 5.73e-5)
- TRIM44: (potential, p 3.65e-4)
- TRIM45 (tripartite motif containing 45): (potential, p 7.18e-4)
- TRIM52: (potential, p 9.20e-4)
- TRIM54: (potential, p 1.53e-7)
- TRIM56: (potential, p 1.16e-5)
- TRIM62: (potential, p 2.47e-4)
- TRIM65: (potential, p 1.63e-6)
- TRIO: (potential, p 7.86e-5)
- TRIP12: (potential, p 5.37e-6)
- TRIP13: (validated, p 7.56e-7)
- TRIT1: (potential, p 9.48e-7)
- TRMT1: (potential, p 3.86e-6)
- TRMT10C: (potential, p 6.00e-6)
- TRMT13: (potential, p 1.10e-4)
- TRMT5: (potential, p 1.78e-4)
- TRMT6: (validated, p 7.21e-8)
- TRMT61A: (potential, p 1.53e-5)
- TRMT61B: (validated, p 2.49e-6)
- TRMU: (potential, p 8.50e-7)
- TRNAU1AP: (validated, p 4.72e-6)
- TRNP1: (validated, p 1.90e-5)
- TROAP: (validated, p 6.22e-6)
- TRPC4AP: (potential, p 7.60e-6)
- TSC22D4: (potential, p 2.51e-4)
- TSEN15: (potential, p 1.25e-5)
- TSEN54: (potential, p 3.24e-6)
- TSG101: (potential, p 1.70e-4)
- TSLIG1: (validated, p 3.83e-7)
- TSLIG3A: (validated, p 2.73e-8)
- TSPAN13: (potential, p 4.68e-4)
- TSPAN15: (potential, p 2.83e-4)
- TSPAN17: (potential, p 5.02e-4)
- TSPAN4: (potential, p 5.65e-6)
- TSPO: (potential, p 1.36e-5)
- TSR2: (potential, p 4.02e-4)
- TSSC4: (potential, p 6.34e-4)
- TTC1: (potential, p 1.14e-5)
- TTC22: (potential, p 7.44e-4)
- TTC27: (validated, p 1.14e-5)
- TTC39A: (potential, p 1.27e-4)
- TTC4: (potential, p 5.91e-6)
- TTC9C: (potential, p 1.35e-4)
- TTF1: (potential, p 3.51e-4)
- TTI1: (potential, p 2.76e-7)
- TTI2: (potential, p 4.08e-6)
- TTK: (validated, p 5.17e-11)
- TTLL1: (potential, p 2.79e-4)
- TTLL12: (potential, p 1.29e-4)
- TTLL4: (validated, p 2.85e-5)
- TTLL5: (potential, p 1.04e-4)
- TTYH3 (tweety family member 3): (potential, p 4.71e-6)
- TUBA1B: (validated, p 1.97e-9)
- TUBA1C: (validated, p 3.77e-10)
- TUBA3C: (potential, p 4.79e-5)
- TUBA4A: (potential, p 3.27e-7)
- TUBB4B: (potential, p 3.19e-4)
- TUBD1 (tubulin delta 1): (potential, p 1.87e-5)
- TUBG1: (validated, p 1.03e-10)
- TUBG2: (potential, p 1.22e-4)
- TUG1: (potential, p 2.75e-4)
- TULP3: (potential, p 4.20e-5)
- TUSC2: (validated, p 1.03e-4)
- TUT4: (potential, p 1.39e-4)
- TWF1: (potential, p 4.06e-6)
- TXLNA: (potential, p 3.57e-7)
- TXNDC12: (validated, p 4.39e-8)
- TXNDC9: (potential, p 4.22e-8)
- TXNL1: (potential, p 8.01e-9)
- TXNL4A: (validated, p 1.77e-5)
- TXNRD1: (potential, p 1.74e-5)
- TYMS: (validated, p 8.34e-5)
- TYRO3: (potential, p 2.98e-4)
- TYW2: (potential, p 5.30e-4)
- TYW3: (validated, p 3.24e-9)
- TYW5: (potential, p 9.15e-4)
- U2AF2: (potential, p 2.69e-8)
- U2SURP: (potential, p 8.51e-5)
- UAP1L1: (potential, p 4.59e-6)
- UBA1: (potential, p 6.78e-4)
- UBA2: (validated, p 1.68e-4)
- UBA52: (validated, p 2.21e-4)
- UBALD2: (potential, p 3.48e-6)
- UBAP2 (ubiquitin associated protein 2): (validated, p 3.23e-10)
- UBAP2L: (potential, p 2.08e-5)
- UBC: (potential, p 5.94e-4)
- UBE2C: (validated, p 5.02e-6)
- UBE2D1: (potential, p 2.14e-4)
- UBE2D2: (validated, p 1.06e-5)
- UBE2E1: (potential, p 1.17e-11)
- UBE2E3: (validated, p 3.07e-4)
- UBE2F (ubiquitin conjugating enzyme E2 F (putative)): (validated, p 3.01e-8)
- UBE2I: (potential, p 6.39e-6)
- UBE2J2: (validated, p 1.27e-4)
- UBE2L3: (validated, p 1.83e-7)
- UBE2M (ubiquitin conjugating enzyme E2 M): (validated, p 1.82e-5)
- UBE2N: (validated, p 2.68e-4)
- UBE2O: (validated, p 1.00e-6)
- UBE2Q2: (potential, p 7.40e-4)
- UBE2R2: (validated, p 2.61e-4)
- UBE2S: (validated, p 2.80e-8)
- UBE2T: (validated, p 4.37e-7)
- UBE2V1: (validated, p 1.48e-4)
- UBE2V2: (potential, p 9.33e-4)
- UBE2Z: (validated, p 3.62e-4)
- UBE3D: (potential, p 2.00e-5)
- UBE4B: (potential, p 2.08e-5)
- UBIAD1: (validated, p 7.81e-4)
- UBL4A: (potential, p 4.50e-4)
- UBR4 (ubiquitin protein ligase E3 component n-recognin 4): (potential, p 1.45e-5)
- UBR5: (potential, p 5.37e-4)
- UBR7 (ubiquitin protein ligase E3 component n-recognin 7): (potential, p 6.28e-4)
- UBTD2: (potential, p 2.88e-6)
- UBXN11: (potential, p 1.81e-5)
- UBXN2A: (potential, p 9.03e-4)
- UCHL1: (potential, p 1.83e-4)
- UCK2: (validated, p 4.58e-10)
- UCKL1: (potential, p 4.57e-4)
- UEVLD: (potential, p 7.90e-4)
- UFD1 (ubiquitin recognition factor in ER associated degradation 1): (potential, p 8.57e-4)
- UGT1A6: (potential, p 3.08e-8)
- UGT2B11: (potential, p 1.78e-4)
- UHRF1 (ubiquitin like with PHD and ring finger domains 1): (validated, p 1.14e-4)
- UIMC1: (potential, p 1.24e-4)
- UNC45A: (validated, p 5.28e-4)
- UNC50: (validated, p 4.38e-6)
- UNC5B: (potential, p 7.68e-6)
- UNG: (validated, p 5.94e-6)
- UNKL: (potential, p 8.00e-4)
- UPF2: (potential, p 3.55e-5)
- UPF3B: (potential, p 9.86e-8)
- UQCC3 (ubiquinol-cytochrome c reductase complex assembly factor 3): (potential, p 4.33e-5)
- UQCRH: (validated, p 6.03e-6)
- URI1 (URI1 prefoldin like chaperone): (potential, p 1.26e-4)
- URM1: (potential, p 3.53e-4)
- UROD: (potential, p 1.79e-6)
- USB1: (potential, p 6.55e-7)
- USF1 (upstream transcription factor 1): (potential, p 4.11e-4)
- USH1C: (potential, p 9.34e-5)
- USP1: (validated, p 2.78e-5)
- USP13: (validated, p 4.11e-4)
- USP14: (validated, p 4.69e-4)
- USP21: (potential, p 8.28e-5)
- USP24: (potential, p 3.94e-7)
- USP27X: (validated, p 1.89e-4)
- USP34 (ubiquitin specific peptidase 34): (potential, p 1.63e-5)
- USP36: (potential, p 1.94e-4)
- USP37: (potential, p 4.01e-4)
- USP39: (potential, p 4.83e-5)
- USP46: (potential, p 4.81e-4)
- USP48: (potential, p 1.40e-7)
- UTP11: (potential, p 5.27e-11)
- UTP18: (validated, p 2.62e-4)
- UTP20: (validated, p 6.57e-6)
- UTP3: (potential, p 1.93e-5)
- UTP4 (UTP4 small subunit processome component): (potential, p 3.26e-6)
- UTP6: (validated, p 3.80e-5)
- UXS1: (validated, p 4.27e-4)
- UXT: (validated, p 1.93e-4)
- VAC14: (potential, p 7.37e-4)
- VASP: (potential, p 1.48e-6)
- VAT1: (validated, p 6.93e-4)
- VBP1: (validated, p 1.86e-4)
- VCF1: (potential, p 1.29e-7)
- VCF2 (VCP nuclear cofactor family member 2): (potential, p 4.27e-5)
- VCP: (potential, p 9.81e-5)
- VCX3A: (potential, p 7.63e-5)
- VDAC2: (validated, p 1.14e-4)
- VEGFA: (potential, p 1.16e-4)
- VEZF1: (potential, p 1.52e-4)
- VGLL4: (potential, p 4.98e-4)
- VHL: (potential, p 6.76e-9)
- VIPAS39: (potential, p 1.19e-7)
- VMA12: (validated, p 1.86e-5)
- VMA21: (validated, p 3.63e-4)
- VMP1: (potential, p 9.66e-4)
- VNN2: (potential, p 5.04e-5)
- VOPP1: (validated, p 1.39e-5)
- VPS26A: (potential, p 3.97e-6)
- VPS29: (validated, p 6.56e-7)
- VPS33A: (potential, p 6.36e-4)
- VPS37C: (potential, p 4.18e-6)
- VPS45: (potential, p 5.55e-5)
- VPS50 (VPS50 subunit of EARP/GARPII complex): (potential, p 2.03e-6)
- VPS52: (potential, p 7.19e-4)
- VPS72: (potential, p 2.87e-5)
- VRK1: (validated, p 2.59e-5)
- VRK2: (potential, p 2.71e-7)
- VSIG10: (potential, p 9.06e-7)
- VTA1: (potential, p 3.60e-5)
- WARS2: (potential, p 4.53e-5)
- WASF1: (potential, p 4.08e-8)
- WASF2: (potential, p 5.50e-9)
- WASHC1: (potential, p 7.90e-5)
- WASHC5: (potential, p 2.90e-4)
- WDCP: (potential, p 2.19e-8)
- WDR12: (validated, p 7.51e-7)
- WDR25: (potential, p 1.66e-4)
- WDR3: (potential, p 3.93e-4)
- WDR35: (potential, p 9.32e-4)
- WDR37: (potential, p 7.64e-4)
- WDR4: (validated, p 2.19e-6)
- WDR41 (WD repeat domain 41): (potential, p 2.27e-5)
- WDR43: (validated, p 3.16e-5)
- WDR45B: (potential, p 3.99e-4)
- WDR46: (potential, p 3.03e-4)
- WDR53: (potential, p 1.66e-7)
- WDR55 (WD repeat domain 55): (potential, p 1.25e-5)
- WDR6: (potential, p 9.70e-5)
- WDR62: (validated, p 1.43e-6)
- WDR74: (potential, p 3.46e-4)
- WDR75: (potential, p 1.39e-7)
- WDR76: (validated, p 1.06e-4)
- WDR77: (validated, p 1.52e-12)
- WDR83OS: (potential, p 1.86e-4)
- WDR91: (potential, p 1.57e-4)
- WNK1: (potential, p 6.78e-4)
- WRAP53 (WD repeat containing antisense to TP53): (potential, p 4.09e-5)
- WRAP73: (potential, p 3.48e-6)
- WRNIP1: (validated, p 6.40e-4)
- WSB2: (potential, p 4.73e-7)
- WTAP: (potential, p 1.23e-6)
- WWP2: (potential, p 2.65e-4)
- XAGE1B: (potential, p 8.70e-4)
- XAGE5: (potential, p 5.18e-4)
- XKR8: (potential, p 4.30e-6)
- XPNPEP1: (potential, p 6.96e-5)
- XPO5: (validated, p 5.40e-7)
- XPO6: (potential, p 9.00e-5)
- XPOT: (potential, p 5.25e-8)
- XRCC1: (potential, p 4.58e-5)
- XRCC3 (X-ray repair cross complementing 3): (potential, p 6.54e-5)
- XRCC4: (potential, p 3.84e-4)
- XRCC5 (X-ray repair cross complementing 5): (validated, p 5.24e-5)
- XRCC6: (potential, p 1.60e-4)
- XRN2: (potential, p 5.19e-5)
- XTBD1: (validated, p 3.11e-4)
- XYLT2: (potential, p 6.88e-4)
- YAE1: (potential, p 1.13e-5)
- YARS1: (potential, p 1.22e-9)
- YARS2: (validated, p 2.31e-7)
- YBX1 (Y-box binding protein 1): (validated, p 1.60e-8)
- YEATS2 (YEATS domain containing 2): (potential, p 5.97e-7)
- YEATS4: (validated, p 7.75e-5)
- YIF1A: (validated, p 7.38e-4)
- YIF1B: (validated, p 1.03e-5)
- YIPF5: (potential, p 3.76e-4)
- YKT6 (YKT6 vesicular SNARE protein): (validated, p 1.39e-6)
- YLPM1: (potential, p 5.23e-5)
- YME1L1: (potential, p 1.02e-4)
- YRDC: (validated, p 2.44e-6)
- YTHDF1: (validated, p 1.83e-5)
- YTHDF2: (potential, p 1.94e-9)
- YWHAB: (potential, p 7.32e-6)
- YWHAH: (potential, p 9.59e-5)
- YWHAQ: (validated, p 2.14e-5)
- YWHAZ: (validated, p 1.49e-4)
- YY1: (potential, p 1.15e-4)
- ZBED5: (potential, p 1.97e-4)
- ZBED8: (potential, p 1.00e-4)
- ZBED8L: (potential, p 6.83e-5)
- ZBTB1: (potential, p 1.62e-4)
- ZBTB17: (potential, p 3.71e-5)
- ZBTB2: (potential, p 1.28e-4)
- ZBTB24: (potential, p 7.88e-4)
- ZBTB25: (potential, p 8.71e-5)
- ZBTB34: (potential, p 2.02e-4)
- ZBTB35 (zinc finger and BTB domain containing 35): (potential, p 6.96e-6)
- ZBTB40: (potential, p 1.71e-8)
- ZBTB41: (potential, p 4.27e-4)
- ZC2HC1A: (potential, p 2.26e-5)
- ZC3H15: (validated, p 3.76e-6)
- ZC3H18: (potential, p 7.02e-5)
- ZC3HAV1: (potential, p 2.50e-6)
- ZC3HC1: (validated, p 2.90e-9)
- ZCCHC17: (validated, p 3.28e-9)
- ZCCHC4: (potential, p 9.45e-4)
- ZCCHC7 (zinc finger CCHC-type containing 7): (potential, p 6.36e-4)
- ZCRB1: (validated, p 9.61e-9)
- ZDHHC18: (validated, p 3.40e-6)
- ZDHHC3: (potential, p 1.24e-4)
- ZDHHC7: (potential, p 9.94e-5)
- ZFC3H1: (potential, p 2.42e-4)
- ZFP41: (potential, p 7.42e-4)
- ZFP64: (potential, p 3.43e-6)
- ZFP90: (potential, p 8.74e-4)
- ZFPL1: (potential, p 4.73e-5)
- ZFTRAF1: (potential, p 7.44e-4)
- ZFYVE26: (potential, p 8.40e-6)
- ZG16B: (potential, p 8.29e-4)
- ZIC2: (validated, p 2.08e-4)
- ZKSCAN4: (potential, p 2.62e-7)
- ZKSCAN5: (potential, p 5.47e-6)
- ZMAT2: (potential, p 2.85e-4)
- ZMIZ2: (potential, p 8.01e-4)
- ZMPSTE24: (potential, p 4.00e-5)
- ZMYM4: (potential, p 8.10e-7)
- ZMYM6 (zinc finger MYM-type containing 6): (potential, p 3.26e-4)
- ZMYND19 (zinc finger MYND-type containing 19): (potential, p 2.18e-5)
- ZMYND8: (potential, p 9.64e-5)
- ZNF133: (potential, p 1.18e-6)
- ZNF142 (zinc finger protein 142): (potential, p 2.57e-5)
- ZNF146: (potential, p 4.86e-4)
- ZNF160: (potential, p 6.92e-5)
- ZNF174: (potential, p 1.62e-5)
- ZNF2: (potential, p 2.07e-5)
- ZNF202: (potential, p 4.05e-6)
- ZNF205: (potential, p 9.71e-7)
- ZNF207: (validated, p 1.93e-5)
- ZNF222: (potential, p 5.18e-4)
- ZNF239: (potential, p 6.60e-8)
- ZNF248: (potential, p 8.81e-5)
- ZNF282: (potential, p 1.76e-6)
- ZNF335: (potential, p 1.91e-5)
- ZNF337: (potential, p 2.86e-5)
- ZNF33A: (potential, p 7.22e-4)
- ZNF341: (potential, p 2.02e-6)
- ZNF343: (potential, p 1.00e-4)
- ZNF346: (potential, p 3.84e-8)
- ZNF347: (potential, p 4.24e-4)
- ZNF384 (zinc finger protein 384): (potential, p 1.39e-4)
- ZNF395: (potential, p 5.74e-5)
- ZNF408: (potential, p 1.50e-7)
- ZNF410: (potential, p 3.11e-5)
- ZNF44: (potential, p 6.06e-4)
- ZNF480: (potential, p 8.28e-4)
- ZNF485: (potential, p 2.87e-4)
- ZNF490: (potential, p 2.95e-4)
- ZNF512B (zinc finger protein 512B): (potential, p 6.63e-4)
- ZNF513: (potential, p 2.44e-5)
- ZNF516 (zinc finger protein 516): (potential, p 4.07e-4)
- ZNF524: (potential, p 4.50e-5)
- ZNF576: (potential, p 1.50e-6)
- ZNF580: (potential, p 2.43e-4)
- ZNF581: (potential, p 6.28e-6)
- ZNF589: (potential, p 3.34e-5)
- ZNF593: (potential, p 7.71e-4)
- ZNF600: (potential, p 1.86e-5)
- ZNF605: (potential, p 1.65e-6)
- ZNF620: (potential, p 5.02e-4)
- ZNF622: (potential, p 3.92e-4)
- ZNF646 (zinc finger protein 646): (potential, p 3.95e-6)
- ZNF668: (potential, p 3.03e-4)
- ZNF691: (potential, p 1.69e-6)
- ZNF692: (potential, p 7.18e-4)
- ZNF697: (potential, p 7.06e-4)
- ZNF746 (zinc finger protein 746): (potential, p 2.75e-6)
- ZNF765: (potential, p 7.12e-5)
- ZNF768: (potential, p 6.01e-4)
- ZNF777: (potential, p 1.01e-4)
- ZNF785: (potential, p 5.75e-4)
- ZNF786: (potential, p 5.92e-5)
- ZNF789: (potential, p 1.55e-5)
- ZNF792: (potential, p 9.55e-5)
- ZNF865: (potential, p 1.50e-6)
- ZNHIT6: (potential, p 1.20e-5)
- ZNRD2 (zinc ribbon domain containing 2): (potential, p 9.39e-4)
- ZP3: (potential, p 3.76e-4)
- ZPR1 (ZPR1 zinc finger): (potential, p 1.73e-5)
- ZRANB2: (potential, p 3.26e-6)
- ZSCAN22: (potential, p 1.86e-4)
- ZSCAN25: (potential, p 6.87e-4)
- ZSCAN26: (potential, p 5.35e-5)
- ZSCAN9: (potential, p 2.47e-5)
- ZSWIM1: (potential, p 1.29e-4)
- ZSWIM3: (potential, p 4.54e-5)
- ZSWIM4: (potential, p 4.60e-4)
- ZSWIM9: (potential, p 1.29e-6)
- ZUP1: (potential, p 1.81e-4)
- ZW10: (potential, p 8.35e-5)
- ZWINT: (validated, p 4.93e-9)
- ZYX: (potential, p 8.20e-5)

Gene class: Unfavorable prognostic genes in Liver Hepatocellular Carcinoma (TCGA)
